Organism: Canis lupus familiaris
Source: Gene Ontology annotations
Aspect: molecular function
Evidence codes: IBA biological aspect of ancestor; IEA electronic annotation; ISS sequence or structural similarity

Genes annotated directly (2):
- GHR: enables, IEA; IBA
- PTH1R: enables, ISS; IEA

Genes annotated directly: enables, IEA (20):
GCGR, VIPR1, CCKAR, CRHR1, LEPR, GLP1R, GHRHR, SCTR, EDNRB, PTH2R, LOC106559928, GALR2, VIPR2, ADCYAP1R1, GALR3, CCKBR, CRHR2, GLP2R, GIPR, INHBA

Genes annotated directly: enables, IBA; IEA (4):
PRLR SLC40A1 NPR2 NPR3

Genes annotated directly: enables, IBA (4):
CSF2RA, MC3R, LOC100686341, IL23R

Further genes annotated to more specific terms (6):
- C2CD2L (C2CD2 like)
- CALCR (calcitonin receptor)
- CMKLR1 (chemerin chemokine-like receptor 1)
- CMKLR2 (chemerin chemokine-like receptor 2)
- CRHBP
- RAMP1 (receptor activity modifying protein 1)

GO term: peptide hormone binding
Binding to a peptide with hormonal activity in animals.
Identifier: GO:0017046
Synonyms: polypeptide hormone binding
Parent terms: is a hormone binding
Child terms with annotated genes: insulin binding (1); corticotropin-releasing hormone binding (2); adipokinetic hormone binding (2); calcitonin family binding (2); glucagon family peptide binding (1)
